Organism: Mus musculus
Source: Enrichr library Allen Brain Atlas
Set type: genes expressed above or below the brain average in a brain structure
Resource: http://www.brain-map.org/

Up-regulated or higher (301):
Thumpd2, Col22a1, Lmx1b, Gsr, Sycp3, Timm22, Slc22a13, Cimap1a, Tshz2, Pcnx3, Cabyr, Pou4f3, Plin4, Prmt7, Adcy3, Tmem114, Engase, Angptl1, Ttc34, Pcsk4, Cd5, Dennd2c, Adamts10, Ptprt, Baz2b,
Dnajb7, Ndufaf2, Klhl25, Tent5d, Armcx5, Crlf2, Zfp786, Syde2, Itgae, Emd, Ccdc61, Sncg, Msto1, Atpsckmt, Phkb, Lmo2, Efhd1, Gba1, Bmpr1b, Gpr37, Nr1h3, Gcsh, Jkamp, Foxi1, Zfp462,
Gemin5, Krtap15-1, Nol7, Pam16, Topbp1, Gpr45, Upk1b, Fggy, Hpx, Snrpd2, Or52d1, Ccdc34, Trappc5, Dcn, Rem1, Atp9b, Ptpmt1, Sclt1, Olig3, Gcnt3, Mdc1, Tmf1, Lrp2bp, Edem1, Gabra6,
Vapb, Jmjd8, Fut4, Gbx2, Alx1, Nfe2l2, Hoxa4, Clybl, Heatr5a, Awat1, Tmco1, Aif1, Selenov, Or2c1, Smtnl2, Serpinf1, Lrrc8a, Ube2v2, Cstb, Agpat3, Tbx21, Spon2, Loxl3, Aicda, Or2t6,
Mepe, Slc38a9, Aurkb, Trib1, Plscr5, Frrs1, Cd80, SLCO6A1, Gfi1b, Lad1, Gpr82, Rida, Pla2g6, Nanog, Cnih3, Klhl15, Lrriq4, Taf13, Rab20, Hlx, Pcyt1a, Tas1r3, Gnpnat1, Wnt2b, Scn9a,
Mfsd12, Myl12b, Acot8, Gpsm3, Spata20, Nudt22, Sema4f, Fignl1, Acsl1, Gdf15, Pnma5, Sfn, Parvb, Gtse1, Ptpn18, Celsr1, Mtap, Dennd3, Ndufaf1, Sgpp1, Mki67, Dmrta1, Tshb, TAS2R4, Traf5,
Magt1, Fads3, Pus3, Ube2g2, Rtkn, Scnn1g, Lsm14b, Fgf13, Kcnj8, Emilin3, Zc3h6, Dnajc3, Gtf3a, Derl3, Vrtn, Fig4, Slc35b2, Gp2, Abcc2, Pigw, Palb2, Prss38, Pou4f1, Rpf1, Papss2,
Crh, Catsperb, Il20ra, Kiss1, Tcfl5, Pfkfb1, Itgb1bp1, Abtb2, Cndp1, Kcna3, Vpreb3, Snx22, Tbkbp1, Paqr8, Parn, Alg2, Tekt4, C10ORF88, Tfpi, Tmem169, Ly86, Dpysl4, Tph2, Or13a1, Zfp639,
ZNF408, Elf4, Cdc42ep5, Patl2, Nsun6, Cop1, Xcl1, Ift54, G6pdx, Entrep1, Pnpla7, Ubqln3, Gtf3c5, Fbxw8, Pkd1l2, Slc25a31, Hsd17b11, Gatad1, Cd300lg, Atp1b4, Mcm9, Mcm3, Avl9, Acsm5, Mrpl46,
Galnt12, Prdm14, Myh7, Lhx5, C10ORF2, Rasgrp3, Trpv1, Ppp1r3a, Bpifa3, Mast4, Fam170a, Kank3, Bach2, Iho1, Txnrd3, C2ORF42, Xpnpep2, M6pr, Slc10a5, Utp15, St8sia4, Or51d1, Adamtsl1, H1f8, Srd5a3,
Runx1, Mmaa, Msh6, Ppil1, Dmwd, Sprr1a, Ankrd55, Tigd4, Frs3, Dmbt1, Thada, Myom3, Aurka, Itga11, Lgr5, Osgin1, Il12rb1, Gfra3, Armc10, Nup133, Stx17, Dnajc5b, Casp8ap2, Egf, Noc3l,
Ggct, Kank1, Stk3, Ankrd28, Nfam1, Ano2, Camsap3, Ptchd1, Tssc4, Cckar, Qprt, Apcs, C16ORF13, Zc3h12c, Cspp1, Map4k5, Exog, Eif5, Krtcap2, Cd74, Pdcl3, Cdkn2b, Parp12, Hoxd10, Plxna3,
Tmc4

Down-regulated or lower (300):
A4gnt, Abhd13, Acot2, Acot9, Acr, Acss1, Aebp2, Agbl5, Agrp, AKR1C4, Amotl2, Amz2, Angel1, Ankrd26, Ankrd45, Araf, Arhgap9, Arhgdib, Arl13b, Armcx3, Asrgl1, Atf7ip, B2m, B3gat2, Banp,
Bbs9, Bcar3, Bcl2l14, Bicdl2, C11ORF30, C11ORF68, C11ORF88, C12ORF73, C17ORF53, C19ORF70, C1qa, C1qc, C2ORF80, C8g, C9ORF135, C9ORF152, C9ORF78, Cabp5, Capg, Casz1, Cbfa2t3, Ccdc116, Ccdc60, Ccdc73, Ccdc7a,
Ccl25, Ccnb3, Cd3d, Cdc40, Cdnf, Cdx1, Celf2, Cenpe, Chl1, Chrnd, Ciita, Cirbp, Clec10a, Copb1, Cpt1b, Cspg4, Ctps2, Ctxn1, Cwc27, Cysltr2, Dab2, Dapp1, Dchs1, Dclk1, Dclre1a,
Depdc1a, Dlgap5, Dnaaf10, Dnai4, Dock6, Dolk, Dph3, Dppa5a, DYNLT1, Ednrb, Eepd1, Efhc1, Efna4, Ell, Emilin1, Eng, Enpp1, Errfi1, Etv1, Etv4, Exph5, Eya1, Fam133b, Fam161b, Fam20a,
Fam32a, Fam81a, Fbxl20, Fbxo4, Fcmr, Fgf17, Fgfbp1, Fgfr4, Flnc, Fmod, Fosb, Foxs1, FUT10, Gata5, Gatd1, Gfra2, Gga1, Gimap6, Glrx2, Gnai2, Gpr151, Gramd4, Grik2, Gtf2a1, Guf1,
Hacl1, Hemgn, Hey2, Hrh4, Hsd17b4, Hsf5, Hvcn1, Icam5, Ifrd1, Ifrd2, Irf2bp1, Itgam, Jag1, Jph2, Kcnip3, Kcnk16, Kcnk4, Kif16b, Kif18b, Kif2b, Ky, Large2, Lcn2, Lcn8, Ldlrad3,
Lenep, Lgals2, Lhpp, Lpp, Lrguk, Lrrc2, Lsm5, Lyl1, Lysmd4, Mad2l2, Maff, Matr3, Maz, Mc2r, Med13l, Med25, Mettl25b, Mfng, Mmrn1, Mprip, Mrc1, Mrpl53, Msc, Msr1, Mtfr1,
Myog, Naa35, Narf, Niban2, Nme6, Nme8, Nnat, Npc2, Nr2f2, Ntn1, Nupr1, OR13C8, Osbpl2, Oxgr1, Oxnad1, Pax1, Pdlim4, Pdx1, Pdzd8, Pelp1, Pigs, Pik3r6, Pkp4, Pla2g3, Plagl1,
Plat, Plec, Plxdc1, Pogk, Pola2, Polr2d, Polr3f, Pomgnt1, Pou1f1, Ppdpf, Pkd2, Prkg1, Psmc3ip, Ptk2, Ptpn13, Ptprz1, Qrfpr, Rab17, Rai2, Rbm12, Rbm8a, Rfesd, Rfx4, Rgs13, Rnase13,
Rnf133, Rpe, Rrs1, Rsl24d1, Saxo6, Sec22a, Selenbp1, Sema3f, Septin12, Sesn2, Setd3, Siglecl1, Sirt7, Six2, Slc16a11, Slc25a45, Slc28a1, Slc39a4, Slc7a11, Smad9, Smtnl1, Sspn, St8sia2, Sugp2, Sys1,
Syt6, Tacc3, Taf6l, Taf8, Tbc1d10a, Thbs1, Tia1, Timm17b, Tmem150a, Tmem167b, Tmem222, Tmem86a, Tmie, Tnfrsf1a, Tpk1, Trappc9, Tril, Trim17, Trim60, Trp53i11, Tsnaxip1, Tspan15, Ttc16, Tubgcp2, Twsg1,
U2af2, Uaca, Ugt1a1, Unc13b, Utp23, Vopp1, Vwa3b, Wdr83, Whr1, Wipi1, Wwtr1, Xrcc1, Xrcc2, Zbtb8a, Zc3h12d, Zcchc9, Zfp14, Zgpat, Zkscan14, Zmat1, Zmynd10, ZNF705A, ZNF777, Zswim5, Zwilch

Gene set: r8 part of gigantocellular reticular area
